Gene list: MP_RETINA_FOLD
Species: Mus musculus
Database: MSigDB 2026.2.Mm, Mammalian Phenotype Ontology
Description: presence of one or more wrinkles projecting outward from the surface of the retina
Exact source: MP:0021107

Members (26):
Msx2 Raf1 Gli3 Prdm16 Prss56 Foxe3 Vps13b Lrp5 Trp53 Slc4a5 Casp3 Crb1 Arhgap35 Pxdn Gje1 Pax6 Ints15 Rarb Apaf1 Cdkn2a Grip1 Tfap2a Rpl24 Tmem98 Frem1
Pitx3
